AIF1L
Homo sapiens, miEAA, NPInter mature

microRNAs (77):
hsa-miR-3150a-3p hsa-miR-320c hsa-miR-320b hsa-miR-374b-3p hsa-miR-500b-5p hsa-miR-1253 hsa-miR-4293 hsa-miR-875-3p hsa-miR-411-3p hsa-miR-629-3p hsa-miR-498-5p hsa-miR-3148 hsa-miR-33a-3p hsa-miR-4264 hsa-miR-4320 hsa-miR-4429 hsa-miR-16-1-3p hsa-miR-21-3p hsa-miR-1229-3p hsa-miR-4302 hsa-miR-4271 hsa-miR-1224-3p hsa-miR-141-3p hsa-miR-7-1-3p hsa-miR-1265
hsa-miR-590-3p hsa-miR-320a-3p hsa-miR-185-3p hsa-miR-597-5p hsa-miR-3143 hsa-miR-3170 hsa-miR-524-3p hsa-miR-206 hsa-miR-1231 hsa-miR-1252-5p hsa-miR-649 hsa-miR-1257 hsa-miR-520d-3p hsa-miR-641 hsa-miR-30b-3p hsa-miR-1-3p hsa-miR-4306 hsa-miR-4297 hsa-miR-592 hsa-miR-362-3p hsa-miR-2115-3p hsa-miR-2110 hsa-miR-374a-3p hsa-miR-367-3p hsa-miR-548s
hsa-miR-320d hsa-miR-3132 hsa-miR-3175 hsa-miR-655-3p hsa-miR-149-3p hsa-miR-106a-3p hsa-miR-19b-1-5p hsa-miR-19a-3p hsa-miR-1825 hsa-miR-1197 hsa-miR-128-3p hsa-miR-643 hsa-miR-544b hsa-miR-4330 hsa-miR-3163 hsa-miR-19b-2-5p hsa-miR-877-3p hsa-miR-378a-3p hsa-miR-4299 hsa-miR-616-3p hsa-miR-155-3p hsa-miR-15b-3p hsa-miR-9-3p hsa-miR-193b-3p hsa-miR-7-2-3p
hsa-miR-570-3p hsa-miR-1207-3p
